# atrioventricular node development

Organism: Gallus gallus
Source: Gene Ontology annotations
Aspect: biological process
Evidence codes: IEA electronic annotation

The process whose specific outcome is the progression of the atrioventricular (AV) node over time, from its formation to the mature structure. The AV node is part of the cardiac conduction system that controls the timing of ventricle contraction by receiving electrical signals from the sinoatrial (SA) node and relaying them to the His-Purkinje system.

Genes annotated directly (2):
- NKX2-5 (NK2 homeobox 5): involved in, IEA
- NOTCH1 (notch 1): involved in, IEA

Further genes annotated to more specific terms (3):
- BMPR1A (bone morphogenetic protein receptor type 1A)
- MAML1 (mastermind like transcriptional coactivator 1)
- TBX5 (T-box 5)

Identifier: GO:0003162
Synonyms: AV node development
Parent terms: is a cardiac muscle tissue development; part of cardiac conduction system development
Child terms with annotated genes: atrioventricular node cell differentiation (3)
